# sarcoplasmic reticulum calcium ion transport (GO:0070296)

Organism: Mus musculus
Source: miEAA, GO Annotations indirect mature

microRNAs (20):
- mmu-miR-384-3p
- mmu-miR-149-5p
- mmu-miR-24-3p
- mmu-miR-181d-5p
- mmu-miR-15a-5p
- mmu-miR-181a-5p
- mmu-miR-883b-5p
- mmu-miR-181c-5p
- mmu-miR-181b-5p
- mmu-miR-3473a
- mmu-miR-30e-5p
- mmu-miR-425-5p
- mmu-miR-882
- mmu-miR-1943-5p
- mmu-miR-301b-3p
- mmu-miR-17-5p
- mmu-miR-185-5p
- mmu-miR-664-3p
- mmu-miR-19b-3p
- mmu-let-7b-5p
